positive regulation of CREB transcription factor activity (GO:0032793)
Homo sapiens, miEAA, GO Annotations indirect mature

microRNAs (429):
hsa-miR-766-5p hsa-miR-1321 hsa-miR-6780b-5p hsa-miR-1-3p hsa-miR-297 hsa-miR-6727-3p hsa-miR-6810-5p hsa-miR-876-3p hsa-miR-147a hsa-miR-511-3p hsa-miR-1912-3p hsa-miR-5088-5p hsa-miR-140-5p hsa-miR-184 hsa-miR-369-3p hsa-miR-29c-3p hsa-miR-6871-3p hsa-miR-497-5p hsa-miR-3675-3p hsa-miR-5692b hsa-miR-4446-5p hsa-miR-4450 hsa-miR-374b-5p hsa-miR-4755-3p hsa-miR-4696
hsa-miR-3945 hsa-miR-3924 hsa-miR-6769b-3p hsa-miR-329-3p hsa-miR-107 hsa-miR-6818-5p hsa-miR-124-3p hsa-miR-5584-5p hsa-miR-5590-3p hsa-miR-15b-5p hsa-miR-4790-3p hsa-miR-6886-5p hsa-miR-378a-3p hsa-miR-4638-3p hsa-miR-5090 hsa-miR-422a hsa-miR-4804-5p hsa-miR-6759-5p hsa-miR-410-3p hsa-miR-6862-5p hsa-miR-29b-1-5p hsa-miR-324-5p hsa-miR-4722-3p hsa-miR-6888-3p hsa-miR-6817-3p
hsa-miR-3184-5p hsa-miR-4795-5p hsa-miR-323a-3p hsa-miR-6768-5p hsa-miR-6830-3p hsa-miR-495-3p hsa-miR-5692a hsa-miR-185-5p hsa-miR-18a-5p hsa-miR-383-5p hsa-miR-372-3p hsa-miR-6872-3p hsa-miR-429 hsa-miR-6780b-3p hsa-miR-215-5p hsa-miR-6822-5p hsa-miR-6833-3p hsa-miR-4659b-3p hsa-miR-7110-3p hsa-miR-766-3p hsa-miR-6785-5p hsa-miR-1267 hsa-miR-6742-5p hsa-miR-3941 hsa-miR-4756-5p
hsa-miR-520g-3p hsa-miR-21-5p hsa-miR-6083 hsa-miR-4635 hsa-miR-4716-3p hsa-miR-515-5p hsa-miR-4789-3p hsa-miR-520f-3p hsa-miR-6867-5p hsa-miR-4423-5p hsa-miR-6766-5p hsa-miR-4646-5p hsa-miR-504-3p hsa-miR-205-5p hsa-miR-4673 hsa-miR-125a-3p hsa-miR-514b-3p hsa-miR-608 hsa-miR-3690 hsa-miR-423-3p hsa-miR-20b-5p hsa-miR-6130 hsa-miR-4481 hsa-miR-19b-3p hsa-miR-6747-5p
hsa-miR-34b-3p hsa-miR-4780 hsa-miR-367-5p hsa-miR-7106-5p hsa-miR-7515 hsa-miR-7-2-3p hsa-miR-3120-3p hsa-miR-6812-5p hsa-miR-374b-3p hsa-miR-6875-3p hsa-miR-186-5p hsa-miR-1275 hsa-miR-539-3p hsa-miR-6085 hsa-miR-197-3p hsa-miR-4796-3p hsa-miR-646 hsa-miR-4464 hsa-miR-520f-5p hsa-miR-378b hsa-miR-4664-5p hsa-miR-6737-5p hsa-miR-4271 hsa-miR-5003-3p hsa-miR-5586-3p
hsa-miR-6857-5p hsa-miR-6875-5p hsa-miR-181a-5p hsa-miR-5196-5p hsa-miR-4524b-5p hsa-miR-4483 hsa-miR-6079 hsa-miR-4437 hsa-miR-3126-5p hsa-miR-7-1-3p hsa-miR-320a-3p hsa-miR-450a-2-3p hsa-miR-143-5p hsa-miR-4775 hsa-miR-377-3p hsa-miR-4768-5p hsa-miR-199a-5p hsa-miR-374a-5p hsa-miR-363-5p hsa-miR-4430 hsa-miR-6825-5p hsa-miR-1470 hsa-miR-6750-5p hsa-miR-1277-5p hsa-miR-3163
hsa-miR-126-3p hsa-miR-4725-3p hsa-miR-3667-5p hsa-miR-744-5p hsa-miR-205-3p hsa-miR-590-3p hsa-miR-3652 hsa-miR-4735-3p hsa-miR-1296-3p hsa-miR-10a-5p hsa-miR-6819-5p hsa-miR-20a-5p hsa-miR-8080 hsa-miR-3925-3p hsa-miR-6499-3p hsa-miR-27a-3p hsa-miR-718 hsa-miR-126-5p hsa-miR-6870-5p hsa-miR-519d-3p hsa-miR-6885-3p hsa-miR-301a-3p hsa-miR-1260b hsa-miR-200b-3p hsa-miR-7111-5p
hsa-miR-6837-3p hsa-miR-541-3p hsa-miR-106b-5p hsa-miR-129-2-3p hsa-miR-125a-5p hsa-miR-378i hsa-miR-5692c hsa-miR-942-3p hsa-miR-576-5p hsa-miR-548m hsa-miR-296-5p hsa-miR-4659a-3p hsa-miR-6745 hsa-miR-148b-3p hsa-miR-3135b hsa-miR-3680-3p hsa-miR-4254 hsa-miR-4739 hsa-miR-9500 hsa-miR-1295b-5p hsa-miR-642a-3p hsa-miR-1252-3p hsa-miR-4524a-5p hsa-miR-7160-5p hsa-miR-619-5p
hsa-miR-378e hsa-miR-3666 hsa-let-7b-5p hsa-miR-6798-5p hsa-miR-199a-3p hsa-miR-5010-3p hsa-miR-4472 hsa-miR-92a-3p hsa-miR-16-1-3p hsa-miR-567 hsa-miR-378h hsa-miR-4747-5p hsa-miR-142-5p hsa-miR-203a-3p hsa-miR-34a-5p hsa-miR-30b-5p hsa-miR-195-3p hsa-miR-125b-5p hsa-miR-5011-5p hsa-miR-3149 hsa-miR-92a-2-5p hsa-miR-134-5p hsa-miR-2114-5p hsa-miR-574-5p hsa-miR-3609
hsa-miR-8485 hsa-miR-29b-2-5p hsa-miR-130a-3p hsa-miR-150-5p hsa-miR-4651 hsa-miR-455-5p hsa-miR-6814-5p hsa-miR-3679-3p hsa-miR-3120-5p hsa-miR-4487 hsa-miR-4715-3p hsa-miR-6769a-5p hsa-miR-6881-5p hsa-miR-423-5p hsa-miR-153-3p hsa-miR-3125 hsa-miR-526b-3p hsa-miR-4645-5p hsa-miR-302d-3p hsa-miR-6838-5p hsa-miR-6775-5p hsa-miR-149-3p hsa-miR-223-5p hsa-miR-3650 hsa-miR-548n
hsa-miR-507 hsa-miR-101-5p hsa-miR-4745-5p hsa-miR-340-5p hsa-miR-331-3p hsa-miR-330-3p hsa-miR-195-5p hsa-miR-323a-5p hsa-miR-514a-3p hsa-miR-3139 hsa-miR-335-3p hsa-miR-6134 hsa-miR-8077 hsa-miR-708-5p hsa-miR-623 hsa-miR-6719-3p hsa-miR-4283 hsa-miR-664a-3p hsa-miR-654-5p hsa-miR-4665-5p hsa-miR-598-5p hsa-miR-6794-5p hsa-miR-4263 hsa-miR-630 hsa-miR-6506-5p
hsa-miR-485-3p hsa-miR-6883-5p hsa-miR-4723-3p hsa-miR-411-5p hsa-miR-6763-5p hsa-miR-511-5p hsa-miR-424-5p hsa-miR-4772-5p hsa-miR-625-5p hsa-miR-378f hsa-miR-6129 hsa-miR-942-5p hsa-miR-6778-3p hsa-miR-130b-5p hsa-miR-378d hsa-miR-603 hsa-miR-519b-3p hsa-miR-7111-3p hsa-miR-129-1-3p hsa-miR-138-5p hsa-miR-4728-3p hsa-miR-19a-3p hsa-miR-4438 hsa-miR-6888-5p hsa-miR-204-3p
hsa-miR-4253 hsa-miR-6828-5p hsa-miR-3654 hsa-miR-190a-3p hsa-miR-6769b-5p hsa-miR-106a-5p hsa-miR-4753-3p hsa-miR-148a-3p hsa-miR-28-5p hsa-miR-342-5p hsa-miR-16-5p hsa-miR-6793-5p hsa-miR-3192-5p hsa-miR-3183 hsa-miR-6501-5p hsa-miR-6756-5p hsa-miR-128-3p hsa-miR-5694 hsa-miR-500b-3p hsa-miR-451b hsa-miR-212-3p hsa-miR-6805-3p hsa-miR-29b-3p hsa-miR-302c-3p hsa-miR-4719
hsa-miR-1-5p hsa-miR-129-5p hsa-miR-6504-3p hsa-miR-4497 hsa-miR-4748 hsa-miR-6748-5p hsa-miR-5193 hsa-miR-520h hsa-miR-548ah-5p hsa-miR-6845-3p hsa-miR-660-3p hsa-miR-6133 hsa-miR-200c-3p hsa-miR-4667-3p hsa-miR-7151-3p hsa-miR-135a-3p hsa-miR-526b-5p hsa-miR-133a-3p hsa-miR-1227-3p hsa-miR-335-5p hsa-miR-141-5p hsa-miR-4510 hsa-miR-5006-5p hsa-miR-17-5p hsa-miR-29a-3p
hsa-miR-671-5p hsa-miR-2110 hsa-miR-6127 hsa-miR-7-5p hsa-miR-6834-5p hsa-miR-9-5p hsa-miR-3150a-3p hsa-miR-3916 hsa-miR-361-5p hsa-miR-4789-5p hsa-miR-6740-3p hsa-miR-101-3p hsa-miR-503-5p hsa-miR-504-5p hsa-miR-5682 hsa-miR-6750-3p hsa-miR-373-3p hsa-miR-18b-5p hsa-miR-532-3p hsa-miR-4295 hsa-miR-6873-3p hsa-miR-519e-5p hsa-miR-192-5p hsa-miR-448 hsa-miR-4728-5p
hsa-miR-3646 hsa-miR-5010-5p hsa-miR-519a-3p hsa-miR-4735-5p hsa-miR-568 hsa-miR-454-3p hsa-miR-519c-3p hsa-miR-5697 hsa-miR-299-3p hsa-miR-4314 hsa-miR-206 hsa-miR-95-5p hsa-miR-6859-5p hsa-miR-744-3p hsa-miR-4663 hsa-miR-562 hsa-miR-4282 hsa-miR-130b-3p hsa-miR-3189-3p hsa-miR-6873-5p hsa-miR-4525 hsa-miR-4787-3p hsa-miR-642b-3p hsa-miR-1231 hsa-miR-24-3p
hsa-miR-450b-5p hsa-miR-1224-3p hsa-miR-670-5p hsa-miR-122-5p hsa-miR-378c hsa-miR-15a-5p hsa-miR-152-3p hsa-miR-3119 hsa-miR-106a-3p hsa-miR-557 hsa-miR-362-3p hsa-miR-145-5p hsa-miR-4723-5p hsa-miR-93-5p hsa-miR-1293 hsa-miR-3121-5p hsa-miR-5691 hsa-miR-5688 hsa-miR-376c-3p hsa-miR-132-3p hsa-miR-301b-3p hsa-miR-1260a hsa-miR-3202 hsa-miR-5698 hsa-miR-6813-5p
hsa-miR-16-2-3p hsa-miR-6870-3p hsa-miR-3662 hsa-miR-4447
